Disease: brain small vessel disease 1
Species: Rattus norvegicus
Database: Alliance of Genome Resources disease annotations
Description: A brain small vessel disease that is characterized by fragile small blood vessels in the brain, leukoencephalopathy, increased risk of stroke, seizure and migraine and in some cases Axenfeld-Riegar anomaly that has material basis in autosomal dominant inheritance of heterozygous mutation in the collagen type IV alpha 1 chain gene (COL4A1) on chromosome 13q34.
Identifier: DOID:0090125
Synonyms: autosomal dominant retinal arteriolar tortuosity, infantile hemiparesis, and leukencephalopathy; brain small vessel disease 1 with or without ocular anomalies; brain small vessel disease with Axenfeld-Riegar anomaly; brain small vessel disease with Axenfeld-Rieger anomaly; brain small vessel disease with hemorrhage; brain small vessel disease with or without ocular anomalies
Parent terms: is a autosomal dominant disease; is a brain small vessel disease; is a Retinal Hemorrhage; is a Leukoencephalopathies
Evidence codes: IEA electronic annotation

Associated genes (1):
- Col4a1 (collagen type IV alpha 1 chain): implicated via orthology, IEA based on COL4A1 (Hsa), Col4a1 (Mmu), col4a1 (Dre)
